# RND1 GTPase cycle

Organism: Homo sapiens
Source: Harmonizome dataset Reactome Pathways 2024
Set type: pathway
Association: protein-pathway associations from curated pathways
Measurement: association by literature curation

Genes (42):
SACK1B, FRS3, PIK3R2, ALDH3A2, PIK3R1, VANGL1, FAM135A, PLEKHG5, PTPN13, ARHGAP35, KIDINS220, EPSTI1, RBMX, KIF14, ARHGAP5, DLG5, FLOT2, RRAS2, GRB7, FRS2, CPD, RND1, UBXN11, STMN2, CCDC88A,
DEPDC1B, PLXNA1, VANGL2, ANKRD26, TFRC, DST, RASAL2, WDR6, TMEM59, STIP1, CAV1, DSP, EPHA2, LEMD3, MUC13, PKP4, TXNL1

Link: https://reactome.org/PathwayBrowser/#/R-HSA-9696273
